# hypertrophic cardiomyopathy 9

Organism: Rattus norvegicus
Source: Alliance of Genome Resources disease annotations
Evidence codes: IEA electronic annotation

A familial hypertrophic cardiomyopathy that has material basis in heterozygous mutation in the TTN gene on chromosome 2q31.

Associated genes (1):
- Ttn (titin): implicated via orthology, IEA based on TTN (Hsa)

Identifier: DOID:0110315
Synonyms: cardiomyopathy, familial hypertrophic, 9; CMH9
Parent terms: is a familial hypertrophic cardiomyopathy
